# Superficial Cell Of Ureter urothelium - Ureter

Organism: Homo sapiens
Source: Enrichr library HuBMAP ASCTplusB augmented 2022
Set type: marker genes of a cell type
Resource: https://hubmapconsortium.github.io/ccf-asct-reporter/

Genes (103):
UPK1B, RP11-288K12.1, RP11-291L19.1, RP11-281B1.2, RP11-270B14.1, RP11-274B21.13, RP11-293D9.2, RP11-270L13.1, RP11-272L13.4, RP11-28B23.1, RP11-293F5.8, RP11-294C11.1, UPK3A, RP11-289A15.1, RP11-289K10.1, RP11-274B18.3, RP11-274B21.12, RP11-290H9.2, RP11-271K11.5, RP11-274J15.2, RP11-271K11.1, RP11-283C24.2, RP11-290P14.2, RP11-290O12.1, RP11-288G3.4,
RP11-281H11.2, RP11-288E14.2, RP11-291L22.9, RP11-274E6.1, RP11-291C6.1, RP11-282M24.1, RP11-274B21.1, RP11-294C11.11, RP11-289I10.2, RP11-274B21.5, RP11-273P3.1, UPK1A, RP11-272P10.3, RP11-281O15.7, RP11-293I14.2, RP11-286H14.2, RP11-287F9.1, RP11-288C17.3, RP11-285M22.2, RP11-293K19.1, RP11-284L19.1, RP11-271C24.3, RP11-292K15.2, RP11-290L1.6, RP11-288C17.1,
RP11-270C12.3, RP11-270M14.1, RP11-270F18.2, RP11-293B20.2, RP11-294C11.10, RP11-281P11.1, RP11-286H14.4, RP11-293G6__B.8, RP11-287D1.3, RP11-293B7.1, RP11-272M24.2, RP11-284B18.3, RP11-284H12.1, RP11-286B5.1, RP11-272G22.1, RP11-291O7.1, RP11-286H14.1, RP11-282M16.1, RP11-274B21.3, RP11-289I10.3, RP11-290D2.5, RP11-290L7.5, RP11-272G22.2, RP11-292K15.1, RP11-271K11.6,
RP11-290I21.2, RP11-292B8.2, RP11-290L1.4, RP11-294C11.3, RP11-274E7.2, RP11-281J9.1, RP11-272L13.2, RP11-290L1.7, RP11-288H12.3, RP11-281O15.5, RP11-286N22.8, RP11-293A21.2, RP11-285A15.1, RP11-290L7.3, RP11-274B21.2, RP11-272G22.3, RP11-288D15.1, RP11-292I17.1, RP11-28P17.3, RP11-274B21.4, RP11-272J7.6, RP11-274E7.1, RP11-281O15.2, RP11-291H24.1, RP11-28O3.1,
RP11-288G3.3, RP11-287J9.1, RP11-289E15.1
